# germ cell mitosis variant WBPhenotype:0001215

Organism: Caenorhabditis elegans
Source: WormEnrichr library RNAi Phenotypes WormBase 2018
Set type: genes associated with a phenotype

Genes (32):
- spd-5 (Spindle-defective protein 5)
- T26A8.4 (C3H1-type domain-containing protein)
- hasp-2 (non-specific serine/threonine protein kinase)
- pri-2 (DNA primase large subunit)
- ndc-80 (Kinetochore protein ndc-80)
- nsun-1 (26S rRNA (cytosine-C(5))-methyltransferase nsun-1)
- dao-5 (Nucleolar protein dao-5)
- top-3A (DNA topoisomerase 3)
- npp-12 (BIG2 domain-containing protein)
- daf-2 (Insulin-like receptor subunit beta;Protein kinase domain-containing protein;receptor protein-tyrosine kinase)
- bub-1 (Mitotic checkpoint serine/threonine-protein kinase bub-1)
- rpa-2 (Replication protein A C-terminal domain-containing protein)
- pold-1 (DNA polymerase delta catalytic subunit)
- thoc-2 (THO complex subunit 2)
- ify-1 (Securin-like protein)
- cdk-2 (Cyclin-dependent kinase 2;cyclin-dependent kinase)
- npp-1 (Nucleoporin Nup54 alpha-helical domain-containing protein)
- mfap-1 (Microfibrillar-associated protein 1)
- mpk-1 (Mitogen-activated protein kinase mpk-1)
- kbp-3 (Kinetochore-binding protein 3)
- rfc-1 (Replication factor C subunit 1)
- btb-20 (BTB domain-containing protein)
- rsa-1 (Serine/threonine-protein phosphatase 2A regulatory subunit rsa-1)
- cye-1 (G1/S-specific cyclin-E)
- spd-2 (Spindle-defective protein 2)
- knl-3 (Kinetochore NuLl)
- cyk-4 (Rac GTPase-activating protein 1)
- him-10 (Kinetochore protein Nuf2 homolog)
- K07F5.12 (Transmembrane protein 144 homolog)
- elpc-2 (Elongator complex protein 2)
- btb-19 (BTB domain-containing protein)
- fncm-1 (FANCM (Fanconi anemia complex component M) homolog)
